DUSP7
Homo sapiens, Harmonizome dataset DEPOD Substrates of Phosphatases

dual specificity phosphatase 7. Dual-specificity phosphatases (DUSPs) constitute a large heterogeneous subgroup of the type I cysteine-based protein-tyrosine phosphatase superfamily. DUSPs are characterized by their ability to dephosphorylate both tyrosine and serine/threonine residues. DUSP7 belongs to a class of DUSPs, designated MKPs, that dephosphorylate MAPK (mitogen-activated protein kinase) proteins ERK (see MIM 601795), JNK (see MIM 601158), and p38 (see MIM 600289) with specificity distinct from that of individual MKP proteins. MKPs contain a highly conserved C-terminal catalytic domain and an N-terminal Cdc25 (see MIM 116947)-like (CH2) domain. MAPK activation cascades mediate various physiologic processes, including cellular proliferation, apoptosis, differentiation, and stress responses (summary by Patterson et al., 2009 [PubMed 19228121]).[supplied by OMIM, Dec 2009] (NCBI Entrez Gene Database, 1849)

Link: http://www.koehn.embl.de/depod/showp.php?gene=DUSP7
Set type: phosphatase
Association: substrate-phosphatase associations from curation of literature and protein informatics databases
Measurement: association by data aggregation

Genes (1):
- MAPK1 (mitogen-activated protein kinase 1)
